Organism: Homo sapiens
Source: miEAA, GO Annotations indirect mature

microRNAs (250):
hsa-let-7a-5p hsa-let-7b-5p hsa-let-7c-5p hsa-let-7d-5p hsa-let-7e-5p hsa-let-7f-5p hsa-let-7g-5p hsa-let-7i-5p hsa-miR-101-5p hsa-miR-106a-5p hsa-miR-106b-5p hsa-miR-10a-5p hsa-miR-10b-5p hsa-miR-1224-3p hsa-miR-1227-3p hsa-miR-1233-5p hsa-miR-124-3p hsa-miR-1252-5p hsa-miR-125b-5p hsa-miR-1266-5p hsa-miR-1270 hsa-miR-1271-5p hsa-miR-1273h-5p hsa-miR-1278 hsa-miR-128-3p
hsa-miR-129-5p hsa-miR-1302 hsa-miR-1304-3p hsa-miR-136-5p hsa-miR-139-3p hsa-miR-140-5p hsa-miR-142-5p hsa-miR-144-3p hsa-miR-148b-3p hsa-miR-149-3p hsa-miR-149-5p hsa-miR-150-5p hsa-miR-151a-5p hsa-miR-155-5p hsa-miR-16-5p hsa-miR-17-5p hsa-miR-182-5p hsa-miR-183-5p hsa-miR-186-3p hsa-miR-186-5p hsa-miR-188-5p hsa-miR-18a-3p hsa-miR-193b-3p hsa-miR-193b-5p hsa-miR-196a-5p
hsa-miR-200c-5p hsa-miR-202-3p hsa-miR-20a-5p hsa-miR-20b-5p hsa-miR-211-3p hsa-miR-218-5p hsa-miR-219a-2-3p hsa-miR-219b-3p hsa-miR-222-3p hsa-miR-223-5p hsa-miR-24-3p hsa-miR-25-3p hsa-miR-26b-5p hsa-miR-27b-3p hsa-miR-296-3p hsa-miR-297 hsa-miR-299-3p hsa-miR-302a-3p hsa-miR-302b-3p hsa-miR-302c-3p hsa-miR-302d-3p hsa-miR-302e hsa-miR-30a-5p hsa-miR-30b-3p hsa-miR-30b-5p
hsa-miR-30c-1-3p hsa-miR-30c-2-3p hsa-miR-3115 hsa-miR-3122 hsa-miR-3150a-5p hsa-miR-3150b-3p hsa-miR-3150b-5p hsa-miR-3153 hsa-miR-3170 hsa-miR-3178 hsa-miR-3187-3p hsa-miR-3194-5p hsa-miR-324-3p hsa-miR-324-5p hsa-miR-331-3p hsa-miR-340-5p hsa-miR-3606-3p hsa-miR-361-5p hsa-miR-3622b-5p hsa-miR-3664-5p hsa-miR-3689a-3p hsa-miR-3689b-3p hsa-miR-3689c hsa-miR-372-3p hsa-miR-373-3p
hsa-miR-378a-3p hsa-miR-378a-5p hsa-miR-381-3p hsa-miR-3913-5p hsa-miR-3923 hsa-miR-3924 hsa-miR-3929 hsa-miR-3940-5p hsa-miR-3976 hsa-miR-409-3p hsa-miR-421 hsa-miR-425-5p hsa-miR-4252 hsa-miR-4270 hsa-miR-4284 hsa-miR-4298 hsa-miR-4435 hsa-miR-4438 hsa-miR-4441 hsa-miR-4454 hsa-miR-4458 hsa-miR-4478 hsa-miR-4491 hsa-miR-4495 hsa-miR-4500
hsa-miR-4507 hsa-miR-450a-1-3p hsa-miR-4518 hsa-miR-4524a-3p hsa-miR-4531 hsa-miR-4536-3p hsa-miR-4639-3p hsa-miR-4645-3p hsa-miR-4657 hsa-miR-4668-5p hsa-miR-4683 hsa-miR-4687-5p hsa-miR-4690-3p hsa-miR-4701-5p hsa-miR-4714-5p hsa-miR-4728-5p hsa-miR-4731-5p hsa-miR-4743-5p hsa-miR-4784 hsa-miR-4793-3p hsa-miR-4795-5p hsa-miR-4797-5p hsa-miR-483-3p hsa-miR-484 hsa-miR-485-5p
hsa-miR-486-5p hsa-miR-5007-5p hsa-miR-505-3p hsa-miR-508-5p hsa-miR-5093 hsa-miR-511-3p hsa-miR-512-3p hsa-miR-513a-3p hsa-miR-513c-3p hsa-miR-514a-5p hsa-miR-518a-3p hsa-miR-518b hsa-miR-518c-3p hsa-miR-518d-3p hsa-miR-518f-3p hsa-miR-5197-5p hsa-miR-519c-3p hsa-miR-519d-3p hsa-miR-520a-3p hsa-miR-520b-3p hsa-miR-520c-3p hsa-miR-520d-3p hsa-miR-520e-3p hsa-miR-520g-3p hsa-miR-520h
hsa-miR-526b-3p hsa-miR-532-3p hsa-miR-542-3p hsa-miR-548b-3p hsa-miR-548s hsa-miR-548u hsa-miR-550a-3p hsa-miR-550b-3p hsa-miR-5589-5p hsa-miR-5590-3p hsa-miR-561-3p hsa-miR-567 hsa-miR-5685 hsa-miR-580-5p hsa-miR-588 hsa-miR-593-5p hsa-miR-6124 hsa-miR-615-3p hsa-miR-620 hsa-miR-6499-5p hsa-miR-6512-3p hsa-miR-6513-5p hsa-miR-665 hsa-miR-668-5p hsa-miR-671-5p
hsa-miR-6720-3p hsa-miR-6720-5p hsa-miR-6729-3p hsa-miR-6733-5p hsa-miR-6739-5p hsa-miR-6754-5p hsa-miR-6778-3p hsa-miR-6778-5p hsa-miR-6779-5p hsa-miR-6780a-5p hsa-miR-6785-5p hsa-miR-6788-5p hsa-miR-6790-3p hsa-miR-6793-5p hsa-miR-6794-3p hsa-miR-6799-5p hsa-miR-6807-5p hsa-miR-6821-3p hsa-miR-6821-5p hsa-miR-6849-3p hsa-miR-6855-5p hsa-miR-6866-3p hsa-miR-6871-5p hsa-miR-6883-5p hsa-miR-6884-5p
hsa-miR-6888-5p hsa-miR-7106-5p hsa-miR-7151-3p hsa-miR-7155-5p hsa-miR-7160-5p hsa-miR-7161-5p hsa-miR-7162-3p hsa-miR-744-5p hsa-miR-765 hsa-miR-766-3p hsa-miR-7703 hsa-miR-7847-3p hsa-miR-8087 hsa-miR-877-3p hsa-miR-877-5p hsa-miR-887-5p hsa-miR-92a-3p hsa-miR-92b-3p hsa-miR-93-3p hsa-miR-93-5p hsa-miR-9500 hsa-miR-96-5p hsa-miR-98-5p hsa-miR-99a-5p hsa-miR-99b-5p

microRNA set: U2-type catalytic step 1 spliceosome (GO:0071006)
